Organism: Rattus norvegicus
Source: Rat Genome Database Pathway Ontology annotations
Evidence codes: IEA electronic annotation

Genes annotated directly (1):
- Bub1b: IEA

Pathway: mitotic spindle checkpoint pathway
The pathway prevents cells with mis-aligned chromosomes from dividing. Defects of kinetochore function activate checkpoint proteins to initiate a cascade of events that eventually prevent separation of sister chromatids.
Identifier: PW:0000097
Parent terms: is a cell cycle checkpoint pathway
